# positive regulation of ion transmembrane transporter activity

Organism: Homo sapiens
Source: miEAA, miRPathDB GO Biological process mature

microRNAs (1):
hsa-miR-4260
